# BNIPL

Organism: Homo sapiens
Source: Harmonizome dataset Pathway Commons Protein-Protein Interactions
Set type: interacting protein
Association: protein-protein associations from low-throughput or high-throughput protein-protein interaction data
Measurement: association by data aggregation

BCL2/adenovirus E1B 19kD interacting protein like. The protein encoded by this gene interacts with several other proteins, such as BCL2, ARHGAP1, MIF and GFER. It may function as a bridge molecule between BCL2 and ARHGAP1/CDC42 in promoting cell death. Alternatively spliced transcript variants encoding different isoforms have been described for this gene. [provided by RefSeq, Aug 2011] (NCBI Entrez Gene Database, 149428)

Genes (14):
- BAX (BCL2 associated X, apoptosis regulator)
- GFER (growth factor, augmenter of liver regeneration)
- MIF (macrophage migration inhibitory factor)
- FKBP8 (FKBP prolyl isomerase 8)
- BCL2L1 (BCL2 like 1)
- NME2 (NME/NM23 nucleoside diphosphate kinase 2)
- BNIP2 (BCL2 interacting protein 2)
- CDC42 (cell division cycle 42)
- PYCR1 (pyrroline-5-carboxylate reductase 1)
- PXDN (peroxidasin)
- ARHGAP1 (Rho GTPase activating protein 1)
- RECQL5 (RecQ like helicase 5)
- SNAPIN (SNAP associated protein)
- BCL2 (BCL2 apoptosis regulator)

Link: http://www.ncbi.nlm.nih.gov/gene/149428
